L-cystine L-cysteine-lyase (deaminating) activity
Homo sapiens, Gene Ontology annotations

Catalysis of the reaction: L-cystine + H2O = S-sulfanyl-L-cysteine + pyruvate + NH4+.

Identifier: GO:0044540
Parent terms: is a carbon-sulfur lyase activity
Aspect: molecular function
Evidence codes: IEA electronic annotation; IMP mutant phenotype

Genes annotated directly (1):
- CTH (cystathionine gamma-lyase): enables, IMP PMID:22169477; IEA
